GO term: protein dimerization activity
Species: Saccharomyces cerevisiae S288C
Database: Gene Ontology annotations
Description: The formation of a protein dimer, a macromolecular structure consists of two noncovalently associated identical or nonidentical subunits.
Identifier: GO:0046983
Parent terms: is a protein binding
Child terms with annotated genes: protein homodimerization activity (20); protein heterodimerization activity (36)
Aspect: molecular function
Evidence codes: IEA electronic annotation; ISS sequence or structural similarity

Genes annotated directly (2):
- GRS2 (putative glycine--tRNA ligase): enables, ISS
- GRS1 (glycine--tRNA ligase): enables, ISS

Genes annotated directly: enables, IEA (19):
ARG80, BDS1, CBF1, CHS5, HMS1, HOM2, INO2, INO4, MCM1, PHO4, RLM1, RPB11, RPB3, RPC19, RPC40, RTG1, RTG3, SMP1, TYE7

Further genes annotated to more specific terms (54):
CSE4, TAF7, DCS2, SEI1, TAF1, DPB3, RNR2, URM1, SPT3, GSH2, MGE1, TBF1, TAF11, HEM13, GCN2, GPD2, HTB2, HTZ1, BUR6, VPS4, HHT2, HTA2, HHF2, TAF9, MHF1,
RNR4, HTA1, TAF3, TAF6, NUD1, DSK2, IMH1, TPM2, HAP3, DCS1, DLS1, MHF2, HTB1, ACC1, TAF13, HHF1, SPT7, YEN1, SEC53, DPB4, HSE1, TAF12, TRM112, HIF1, GPD1,
HHT1, HAP5, NCB2, VPS27
